Organism: Homo sapiens
Source: Probes & Drugs

Targets (4):
- ADORA1 (adenosine A1 receptor): cellular pActivity 5.51
- ADORA2A (adenosine A2a receptor): cellular pActivity 6.41
- ADORA2B (adenosine A2b receptor): cellular pActivity 5.92
- ADORA3 (adenosine A3 receptor): cellular pActivity 4.82

Compound: PD183277
